type I transforming growth factor beta receptor binding
Macaca mulatta, Gene Ontology annotations

Binding to a type I transforming growth factor beta receptor.

Identifier: GO:0034713
Synonyms: TGF-beta type I binding; transforming growth factor beta receptor type I binding; type I TGF-beta binding
Parent terms: is a transforming growth factor beta receptor binding
Aspect: molecular function
Evidence codes: IBA biological aspect of ancestor; IEA electronic annotation; ISS sequence or structural similarity

Genes annotated directly (4):
- LRG1 (leucine rich alpha-2-glycoprotein 1): enables, IBA; IEA
- TGFB1 (transforming growth factor beta 1): enables, IEA; ISS
- TGFBR2 (transforming growth factor beta receptor 2): enables, IEA; IBA
- TGFB3 (transforming growth factor beta 3): enables, IEA; ISS

Genes annotated directly: enables, IEA (7):
ENG, FERMT2, FKBP1A, SMAD2, SMAD6, SMAD7, SNX6
